# C15orf48

Organism: Homo sapiens
Source: Harmonizome dataset Pathway Commons Protein-Protein Interactions
Set type: interacting protein
Association: protein-protein associations from low-throughput or high-throughput protein-protein interaction data
Measurement: association by data aggregation

chromosome 15 open reading frame 48. This gene was first identified in a study of human esophageal squamous cell carcinoma tissues. Levels of both the message and protein are reduced in carcinoma samples. In adult human tissues, this gene is expressed in the the esophagus, stomach, small intestine, colon and placenta. Alternatively spliced transcript variants that encode the same protein have been identified. [provided by RefSeq, Jun 2012] (NCBI Entrez Gene Database, 84419)

Genes (2):
ABL2 TSSK3

Link: http://www.ncbi.nlm.nih.gov/gene/84419
